Dimethyl Sulfoxide
Homo sapiens, Harmonizome dataset CTD Gene-Chemical Interactions

A 2-carbon sulfoxide in which the sulfur atom has two methyl substituents. (Chemical Entities of Biological Interest Ontology, CHEBI_28262)

Link: http://ctdbase.org/detail.go?type=chem&acc=D004121
Set type: chemical
Association: gene-chemical associations by manual literature curation
Measurement: association by literature curation

Genes (59):
- RXRA (retinoid X receptor alpha)
- PDCD4 (programmed cell death 4)
- CD59 (CD59 molecule (CD59 blood group))
- ITGAM (integrin subunit alpha M)
- ICAM1 (intercellular adhesion molecule 1)
- HMOX1 (heme oxygenase 1)
- CYP11B2 (cytochrome P450 family 11 subfamily B member 2)
- MAT1A (methionine adenosyltransferase 1A)
- ITGB2 (integrin subunit beta 2)
- COL1A1 (collagen type I alpha 1 chain)
- FAS (Fas cell surface death receptor)
- CASP3 (caspase 3)
- TNFRSF1A (TNF receptor superfamily member 1A)
- ACTA2 (actin alpha 2, smooth muscle)
- EDNRA (endothelin receptor type A)
- SP1 (Sp1 transcription factor)
- MAP3K5 (mitogen-activated protein kinase kinase kinase 5)
- MUC5AC (mucin 5AC, oligomeric mucus/gel-forming)
- IL1B (interleukin 1 beta)
- ITGAX (integrin subunit alpha X)
- GSTM1 (glutathione S-transferase mu 1)
- ESR1 (estrogen receptor 1)
- IFNG (interferon gamma)
- TGM2 (transglutaminase 2)
- POMC (proopiomelanocortin)
- EIF4G2 (eukaryotic translation initiation factor 4 gamma 2)
- H3-4 (H3.4 histone, cluster member)
- CCL5 (C-C motif chemokine ligand 5)
- DFFA (DNA fragmentation factor subunit alpha)
- CYP2D6 (cytochrome P450 family 2 subfamily D member 6 (gene/pseudogene))
- TNF (tumor necrosis factor)
- CCL2 (C-C motif chemokine ligand 2)
- MMP1 (matrix metallopeptidase 1)
- APOA1 (apolipoprotein A1)
- AHR (aryl hydrocarbon receptor)
- DNMT1 (DNA methyltransferase 1)
- AIFM1 (apoptosis inducing factor mitochondria associated 1)
- SORD (sorbitol dehydrogenase)
- ENDOG (endonuclease G)
- PTGS2 (prostaglandin-endoperoxide synthase 2)
- PARP1 (poly(ADP-ribose) polymerase 1)
- GSTA1 (glutathione S-transferase alpha 1)
- EDNRB (endothelin receptor type B)
- MPO (myeloperoxidase)
- MAT2A (methionine adenosyltransferase 2A)
- CYP2E1 (cytochrome P450 family 2 subfamily E member 1)
- SULT1A1 (sulfotransferase family 1A member 1)
- ARNT (aryl hydrocarbon receptor nuclear translocator)
- ENPP2 (ectonucleotide pyrophosphatase/phosphodiesterase 2)
- IL6 (interleukin 6)
- POR (cytochrome p450 oxidoreductase)
- ALOX5 (arachidonate 5-lipoxygenase)
- CTNNB1 (catenin beta 1)
- TIMP2 (TIMP metallopeptidase inhibitor 2)
- NR1I3 (nuclear receptor subfamily 1 group I member 3)
- H4C16 (H4 histone 16)
- RXRG (retinoid X receptor gamma)
- HEXIM1 (HEXIM P-TEFb complex subunit 1)
- MMP9 (matrix metallopeptidase 9)
